# DBH-AS1 (DBH antisense RNA 1)

Organism: Homo sapiens
Source: LncTarD

Positively regulated targets (5):
- CCND1 (cyclin D1): Hepatocellular carcinoma, cell cycle(+); PMID 26393879
- CCNE1 (cyclin E1): Hepatocellular carcinoma, cell cycle(+); PMID 26393879
- CDK6 (cyclin dependent kinase 6): Hepatocellular carcinoma, cell cycle(+); PMID 26393879
- FN1 (fibronectin 1): Diffuse large b-cell lymphoma, interact with protein, cell proliferation(+);cell migration(+);cell invasion(+);; PMID 32091157
- miR-233-3p: Melanoma, ceRNA(miR-223-3p), cell proliferation(+);cell invasion(+);cell migration(+); PMID 32744696

Negatively regulated targets (6):
- CDKN1A (cyclin dependent kinase inhibitor 1A): Hepatocellular carcinoma, cell cycle(+); PMID 26393879
- CDKN1B (cyclin dependent kinase inhibitor 1B): Hepatocellular carcinoma, cell cycle(+); PMID 26393879
- CDKN2A (cyclin dependent kinase inhibitor 2A): Hepatocellular carcinoma, cell cycle(+); PMID 26393879
- miR-138: Hepatocellular carcinoma, sponge, cell proliferation(+);apoptosis process(-); PMID 30142544
- p-Akt: Osteosarcoma, cancer progression(+);PI3K/AKT signaling pathway(-); PMID 30840262
- p-PI3K: Osteosarcoma, cancer progression(+);PI3K/AKT signaling pathway(+);cell proliferation(+);cell migration(+);cell invasion(+);apoptosis process(-); PMID 30840262
